Set: regulation of synaptic transmission, GABAergic (GO:0032228)
Species: Caenorhabditis elegans
Database: WormEnrichr library Coexpression Predicted GO Biological Process 2018
Set type: genes predicted for the term from their co-expression with genes already linked to it

Genes (200):
aat-5, abts-3, acr-19, acy-1, acy-2, aex-3, aex-6, amt-3, apa-2, apl-1, atgp-1, avr-14, B0198.3, bug-1, cab-1, cal-4, camt-1, ccb-1, cdk-14, cdka-1, ceh-17, ceh-24, cfi-1, cha-1, che-12,
che-3, cho-1, ckk-1, ckr-2, clip-1, cls-3, cmk-1, cpna-4, cpna-5, daf-37, daf-5, dep-1, dgk-1, dop-1, dop-2, dop-3, dop-5, dop-6, dyc-1, dyn-1, eat-4, efn-2, egl-10, egl-19, egl-2,
egl-21, egl-30, egl-8, F10E7.9, F21D12.3, F54C9.7, flp-1, frm-3, gar-1, gar-2, gar-3, gbb-1, gbb-2, glc-3, glr-1, glr-3, glr-5, gnrr-4, gpa-2, gpa-3, gpa-7, gpcp-1, grk-2, hda-4, hif-1,
hlh-30, ida-1, jac-1, jnk-1, jph-1, K09E9.4, kcnl-2, kin-1, kin-2, klc-2, lad-2, ldb-1, lgc-39, lgc-46, lgc-50, lgc-56, lgc-57, lgc-58, lin-14, lin-2, lin-59, lron-14, M03C11.1, madd-2, madd-4,
mapk-15, marc-5, mec-1, mec-4, mgl-2, mgl-3, nca-2, ncx-4, nlg-1, nlp-14, npr-16, npr-18, npr-27, npr-3, odr-3, olrn-1, pag-3, pde-1, pde-3, pde-4, pdfr-1, plc-1, plx-2, ptl-1, ptp-3,
qui-1, rab-3, rbf-1, rga-6, rgs-1, rimb-1, rpm-1, sad-1, sbt-1, scd-2, sem-4, shn-1, slo-1, slo-2, sma-9, sng-1, snn-1, snt-1, snt-3, snt-4, sol-1, spc-1, sta-1, stn-1, sulp-1,
sup-37, syd-1, syd-2, syg-1, tag-180, tax-6, tbc-16, tbc-8, tmc-1, tom-1, tpa-1, trk-1, trp-1, trp-2, twk-17, twk-39, twk-7, tyra-3, ubc-17, ubc-21, unc-10, unc-103, unc-104, unc-119, unc-13,
unc-14, unc-16, unc-17, unc-18, unc-2, unc-25, unc-31, unc-36, unc-41, unc-43, unc-44, unc-47, unc-58, unc-64, unc-7, unc-70, unc-73, unc-77, unc-79, unc-80, unc-9, Y67D8C.9, zag-1, zfh-2, zoo-1
